Polaromonas sp. JS666: curated Gene Ontology annotations
Source: UniProt-GOA
Evidence codes: EXP inferred from experiment; IDA direct assay; ISS sequence or structural similarity

periplasmic space (cellular component, GO:0042597)
- Bpro_4736 (Solute-binding protein Bpro_4736): located in, ISS
- Bpro_3107 (Solute-binding protein Bpro_3107): located in, ISS

L-tryptophan catabolic process (biological process, GO:0006569)
- kynB (Kynurenine formamidase): involved in, ISS

generation of precursor metabolites and energy (biological process, GO:0006091)
- rhmD (L-rhamnonate dehydratase): involved in, IDA PMID:18754693

glycerol metabolic process (biological process, GO:0006071)
- glpK (Glycerol kinase): involved in, ISS

L-phosphoserine phosphatase activity (molecular function, GO:0036424)
- serB (Phosphoserine phosphatase): enables, EXP PMID:25848029

L-rhamnonate dehydratase activity (molecular function, GO:0050032)
- rhmD: enables, IDA PMID:18754693

L-tryptophan 2,3-dioxygenase activity (molecular function, GO:0004833)
- kynA (Tryptophan 2,3-dioxygenase): enables, ISS

arylformamidase activity (molecular function, GO:0004061)
- kynB: enables, ISS

glycerol kinase activity (molecular function, GO:0004370)
- glpK: enables, ISS

heme binding (molecular function, GO:0020037)
- kynA: enables, ISS

o-pyrocatechuate decarboxylase activity (molecular function, GO:0050150)
- Bpro_2061 (Gamma-resorcylate decarboxylase): enables, EXP PMID:29283551

protein homodimerization activity (molecular function, GO:0042803)
- hemF (Oxygen-dependent coproporphyrinogen-III oxidase): enables, ISS

transaldolase activity (molecular function, GO:0004801)
- tal (Transaldolase): enables, ISS
